Imerslund-Grasbeck syndrome type 2
Homo sapiens, GenCC gene-disease validity submissions

Identifier: MONDO:0100157

Genes (1):
- AMN (amnion associated transmembrane protein): strong (autosomal recessive, PanelApp Australia) PMID:12590260 PMID:15024727; definitive (autosomal recessive, Natera)
